Myc (part 2 of 3)
Drosophila melanogaster, TFLink, small- and large-scale evidence

Targets, continued:
CG11403, PolA2, CG10301, mRpL21, SKIP, Kul, PGRP-LF, Oatp33Ea-RA, Smyd5, CG33947, CG7763, CG31368, CG10347, CG11791, CG31525, CG6100, Rgk3-RC, Alg10, Dref, Mbs, enok, Dbp21E2, Ythdf, ens, CG30286,
CG4935, nxf4, Sap47, Sod3, cl, Bulli, CG31659, CG42390-RB, Ugt37C1, CG32432, CG14523-RA, CG1146, CG12950-RA, Oxp, CG5455, CG15888, CG13001, EMC4, caup, Tengl3, CG7714, Mst98Ca, CG15086, RhoGAP100F, CG7341,
Gen, CG14321-RA, CG7974, CG6357, CG3652, Tig, CG18048, CG43117, nrv3, CG15695, eIF5B-RB, CG31778, yip3, CG3335, hrm, CG14985, CG43178, MFS14, me31B, Slbp, CG13409, Or1a, CG33453, Ipo9, Prx1,
CG44153, ABCD, sbb, CG17717, Ndc80, CG10513-RB, CG3776, RpS2, Tom70, Vm34Ca, CG34002, Pus10, bsk, CG10948-RB, CstF50, Mtpbeta, CG2698, gammaTub37C, Su(z)12, Atg17, CG8185, CG10283, l(2)k05819, Tpr2, ari-2,
CG4271, tay, fbl, spn-D, CG14796-RA, CG34238, Crk, CG8578, Mgat4a, CG17323-RA, kni, Men-b, pad, CG3008, Max, B-H2, CG18766, CG15786-RA, CG17124, CG8036, Taldo, Polr2K, Lectin-galC1, GEFmeso, CG15071,
rib, mrva, Polr2G, P32, CG43074-RA, slo, mdcds_23070, Gr94a, CG7453, Ras85D, RpS26, Acf, slou, CG3097, TRAM, CG15922, PCNA, LSm-4, Sh3beta, Rcd1, ath, CG15115, CG12948, CG9368, CG6574,
CG8509, BcDNA.GH08385, RpL21, ncd, CG32176, CG32158-RE, CG42514, gfA-RA, RhoBTB, CG5707, CG12288, Fibp, CG42714, RpS7, Rat1, solo, CG30440, CG13775-RA, CG44624, CG1910, CG14406-RA, CG18178, CG13810, CG13954-RB, Uxs,
sax-RB, Impbeta11, Fur1, CG15406, CG30039, Septin1, Pop5, CG17650, Ugt49B2, PH4alphaEFB, chk, CG13539, Ssrp, CG11044, CG33181-RD, CG7194, Sik2, CG11839-RA, Nepl6, Marf, Pldn, comm3, CG34212, AstC, MtnE,
CG33939, CG13437, Neos, CG15536, CG6665, Cpr49Ad, CG9890, CG12258, Ugt35C1, CG15155, CG3386, rdog, MTA1-like, lawc, tmod, CG17807, Liprin-alpha, RpL18A, mahj, CG13218, Slik, CG42497, CG9316, CG8206, Ice2,
Pglym78, ais, Smyd4-4, Galphaf, koko, CG11779-RB, CG12268, RpL3, CG15601, CG14237, Appl, CG5555, CalpA, Spn2-RA, Droj2, CG13807, Smox, Mst36Fa, CG42779-RA, Tbh, CG43693, sdk, Drep3, CG8661, qin,
Ald1, CG7366, Remo, mtm, Psa-RC, Nop56, Coprox, Pk92B-RC, csw, CG43049, glob3, CG14630-RA, TER94, mi, CG32196, NHP2, Cyp49a1, ago, CG33635-RA, Irk1, CG6276, ATP8B, Capr, CG11841, RpL19,
RNASEK, per, CG10395, CG2794, ND-B16.6, SP1173, Tb, Arr1, mRpL1, Trc8, CG33673, par-6, CG12398-RA, CG34177, Best1, Blos1, CG1764, Gabat, CG8892, SCaMC, CG12159-RA, CG10171, Swip-1, INPP5E, Gr59b,
Rpp25, Traf4, pigs, UbcE2H, lincRNA.26, cv-d, Tep4, Dus2, Cp110, Su(var)3-7, mthl7, CG17292, CG3625, Golgin97, Spn28Db, Acsf2, usp, Cpr65Ax2, Osi17, CG14034, CG14860, CG17667-RB, tai, mthl5, cm,
CG13125-RA, CG8728, Spec2, CG45073, salto, WDR79, Lsm12a, Pcif1, Tsp68C, CG12818, CG13036-RA, Idh3b, pasha-RA, Rbf, Pitslre, VhaM9.7-c, Mulk, CG6163, Hsp83, CG44245, Wbp2, CG6602, CG14238, jim, CG15824,
CG4281, CG34290, CG34033, CG14856, CCT4, CG45084, dhd, E(var)3-9, fra-RA, TfIIA-L, Ugt36E1, CG10477-RA, CG12581-RA, CG11836, CG42598, CG32213-RB, CG34039-RA, CngA, CG14891, Zir, mei-S332, svr, Sfp77F, kirre, vls,
CG14642, dpr14, fu, yata, up, Vsx1, dy, wapl, CG30076, CG34112, sns, CG18417, Muc12Ea, Atg16, MAGE, dpr18, CG15611, CG12560, alpha-Man-IIb, CG17754-RA, Rgk1, CG31800, CSN3, Adf1, CG30395-RB,
CG3598, Naa80, Drsl1, omd, CG45071, CG9205, Hex-A, kay, SPoCk, Arl5, aret-RB, CycG, Alg2, mRpL2-RA, mRpL44, Jon99Ci, CG9737, CG32219, Atf3, CG32246, CG7707, Asator, Sec16, PIG-T, CG42383,
CG14277-RA, gft-RB, PIG-S, Gpat4, alphaTub85E, tsr, CG5715, CG31372, arm, CG43954, pyx, mRpL2, CG31705, CG43776, Hsl, Cyt-c-p, Obp47b, CG17010, GstD2, PolE1, Mt2, Neto, ro, igl, AnxB9,
lectin-28C, CG5281, CG15286, CG6912, lush, Or45a, Inx6, CG31174, CG10324, CG5906, GXIVsPLA2, osa, CG1578, Unc-115a, Ctr1A, Gp93, RpS19a, Ciz1, CG11635, wb-RB, CG8010, Ge-1, Ts, LUBEL, GstE2,
tral, pre-mod(mdg4)-AD, pHCl-2, Polr3H, CG7407, neur, CG7866, Nhe3, Vta1, CG31676, Sod1, CG6418, Oat, Pect, CG31913, RpS28-like, Aldh-RA, RhoGAP16F, Cp7Fc-RA, CG32982, Targ3, mRpL11, AMPKalpha, Klp3A, SEC61G1,
amn, Pfdn6, Elba2, Rsbp15, CG33256-RA, Serinc, CG18273, BTBD9, NdufA3, CG3358, ND-42, CG14546, betaNACtes3, Hipk, shtd, Marc, spict, pea, CG44014, CG8516, CG31226, Cog2, CG11570-RA, in, CG14756,
Prp5, nebu, Baldspot, CG43691, eyg, CG12896, CSN7, CG8446, CG15822, jagn, MED10, CG13454, Dlg5, Prosalpha5, stas, mRpL46, shps, CG1774, BCL7-like, XNP, p53, Nrt, chas, Kank, CanA-14F,
CG31111, hydra-RB, CG13606, Osi23, HDAC3, rept, Oatp30B, CG4042, mbt, Ilp8, Prosalpha4, CG7550, Apc2-RA, CG34359-RC, CG11841-RA, CG34283, CG15143, AGO1, CG7231, pths, Rab8, Ku80, CG10338, eIF3j, CG8958,
Desi, Prp31, CG30492-RE, CG13561, regucalcin-RD, CG5756, Nop60B, Dark, jog-RB, bdg, l(3)07882, CNMaR, CG8195, Taf8, Tsp42Ef, CG12866-RB, Pepck, muskelin, CG32647, Prp19, CG45049, eIF4A, pasi2, CG15209, CG4822,
CG6044, kel, CG42662, CG17977, SRPK, p120ctn, LRR, CG8314, Patronin, CG13800-RA, uncNacbeta, CG3529, CG4338, ave, CG11349, Rpt6, SmB, fs(2)ltoPP43-RB, Dek-RC, RpLP2, prage, Gr28a, ND-75, Snrk, Dhdds,
HDAC1, CG14280, CG14907, CG14223, ebd1, ppk22, CG15828-RB, Rcc1, CG5592, CG15317, CG44314, Larp4B, Phax, PpV, Jheh1, apt-RB, CG5880, CG3436, CG12511, Moca-cyp, Sbp2, CG7582, Taf6, HnRNP-K, Caf1-105-RA,
Zip99C, CG16721, Setd3, CG33523-RD, Cad88C, CG4511, CG5196, if, CG7488, dpa, CG33322, sl, CG15394, CG11588, Osi6, CG11584, CG40498-RF, Tom40, ZC3H3, lds, CG6283, Icmt, corto, CG14527-RA, mRpL10,
Chsy, CG3632, rogdi, CG42516, hyd, Fcp3C, Apt1, Kr-h2, xmas, CG33791-RB, ACC, Shark, CG13528, bel, CG12236, Lerp, sqh, CG3919, CG6462, CG17090-RA, flfl, CG42286-RA, Dlc90F, CG6296, Rad9,
CG5541, DIP-alpha, CG44040, Vps26, CG34331-RA, l(2)k10201, nero, BcDNA.GH07466, CG5043, CG1371, Btnd, ecd, CG10139, CG10824-RA, CG12795, CG17224, CG13000-RA, ImpE1, CG31086, CG42445, aret-RC, CG18170, CG10764, beat-Ib-RA, mus301,
gek, CG3618, abd-A, CG43175, CG3770, CG1622, CG33493-RA, Sar1, CG31789, CG15096, eIF2Bdelta, Wnk, wde, CARPB, CG14778-RA, P5cr-2, NetA, CG9945, Osi21, Rpt6R, Egfr, cype, Spt5, CDase, ATPsynB,
CG5958, CG14881, Cpr100A, Rab6, Ir68b, dpr17-RA, CG5275, CG14357, Argp, CG8664, SmE, phr6-4, CG13784, Nurf-38, CG13907, HERC2, CG10694, EMC7, Rbpn-5, CG42284, CG10311, Fam92, GCC185, mthl9, Prip,
CG6470, pr, Agpat4, CG17454-RA, CG14961-RA, CG3611, Cdep, Mec2, Src42A, ssh, Men, CG6330, Ant2, Ugt36F1, dgrn, Dus4, CG7484, dsx-c73A, Pdk, CG8321, witty, CG34175, vg, CG16751, CG2909,
Pif1A, dre4, Cp7Fc, CG16820, CG6340, stj-RB, ebd2, CG31088, CG12765-RA, CG11458, CG4598, CG5001, CG33758, CG33510, lncRNA:CR32368, Usp15-31, CG14767, AdamTS-B, ush, RpS4, Rala, CG31872, Tom7, CG8483, Prosbeta3,
SMC6, Dnaaf5, Nulp1, Mst84Dd, CG12320, CG14882, RpL36A, DCP1, CG9018, drongo-RC, TSG101, CG17266, Ack, CG12211, vari, Rs1, MYPT-75D, CG10177, Rrp42, CG3984, Miga, CG14085, CG13288-RB, Rbf2, CG3500,
CG4313, Hsp23, CG9098, gce, Tim17a1, CG13886, CG4891, Nf-YC, Vps50, CG32277, Sld5, Msr-110, CG31650, pxb, Nin, daed, rost, en, Mi-2, Or67b, CG13319, mRpL20, wmd, mgr, CG11414,
CtsK1, Cpr31A, eag, Bka, CCHa1-R, Mcm2, cathD, CG10035, CG14200, HLH54F, Ca-alpha1D, CG14567, Taz, RpS5a, Kap-alpha3, CG15059, Lcp65Ab1, CG34057-RA, Tnpo-SR, Hydr1, CG14174, tyn, CG8067, Mipp2, Sc2,
Gnptab, Nup98-96, CG17327, mld, Cyp1, Anp, CG33288, Cul4, Bruce-RA, CG5697, Hr4, HIP, CG1492, Cyp305a1, vig2, CR14117, CG30356-RA, CG13177, CG13875, CG13742, Dek, Pop2, nkt, CG7997, Mco3,
comm, Agps, crn, beta4GalNAcTA, Reg-2, CG13970-RA, CG15542, fabp, CG6262, Dhc64C, ck, Nup153, pwn-RA, CG7568, CG10999-RB, Mics1, Dg, mRpL48, sp3, grnd, LpR1, capt, Reck, CG11694, CG9346,
Ptp10D, Hsp27, dnc, BcDNA.GH08789, Kap-alpha1, CG10513, Targ1, CG43980, CG7798, rictor, fuss, Aladin, CG42663-RB, CG3356, Tom20, CG5515, CG42700, Csl4, CG14207, Ogg1, CG12863-RA, PAN3, mus81, FLASH, Rab21,
EcR, Paics, CG10333, CtsB, CG3104, CG8388, Upf1, CG14613, CG6567, b6, Srp68, tkv, Tango6, sr, red, ctp, Cipc, CG33017-RB, CG30089, Orp8, rn, Fkbp12, FucTB, Cad87A, CG17047-RA,
CG34286-RA, CG10914, primo-1, Pzl, l(3)mbt, CG13097, DCTN2-p50, CG30059, CG7130, klar, CG13563, GstT3, CG2964, EDTP, eIF2alpha, mrn, Pxt, Ppat-Dpck, bi, CNPYb, Aduk, CG12077-RA, hebe, CG4733, Etf-QO,
wake, CG32084, Hr3, HLH4C, pira, CG32473, CG10492, CG18213, mag, ko, ImpL2, CG14089, CG7791, Ect3, Gr64a, CG11369, Gr28b, Vha16-1, PK2-R2, CG42813-RA, Set2, Snoo-RD, Pi4KIIalpha-RB, CG18065-RA, CG5909,
obe, Alr, bun, mfas, CG13904, dl, CG9147, Idh3a, lok, CG7546, Invadolysin, CG5282, CG11180, Wdr59, PolD2, Git, gammaTub23C, TrpRS, CG6040, glo, CG17494-RB, corolla, CG13559-RA, CG8407, schuy,
CG14805, CG16779-RA, RpS25, side-V, CG1662, ScpX, CG7379, CG14191-RA, r-l, csul, hoka, Galphas, CG9150, Him, serp, Adck1, CG4455, CG15517, HBS1, HP1b, Ctf4, Eip75B, Cyp6a20, SMC1, CG4250,
CG11178, dpr20, CG8008, fru, CG43401, CG2640, CG11737, Elys, seq, CG33679, CG15226, CG11777-RA, Surf4, hkb, Tctp, antr, CG42394, CG32576, Tmem214, CG6985, Uba5, btz-RB, CG17196-RA, CG5327, CG17387-RA,
inaE, CG4612, ast, hwt, mRpL4, Sep4-RG, mbc-RA, Nemp, CG1628, Osi22, CG10226, Amt, tko, CG14450-RA, CG43386, MstProx-RA, Mhcl, CG12581, atlas, RanBPM, Rip11, CG15569, Afti, CG30288, xit, yps,
kuz, spi, CG3402, Sox102F, Trp1, RapGAP1, phu, CG6962, Tusp, CG43896, vkg, sw, CG10232, CG9469, Dlip2, CG32264-RB, Dyrk2, Obp56a, CG9254, CG14857, CG31805, RN-tre, Usp7, mia, CG10508,
term, Lcp3, r, CG32133-RA, dgo, CG4565, CG3860, CG6231, lola, CG45100, Ufm1, Zn72D, tws, CG5850, stck, CG11674, CG13998, CG15460-RC, wal, CG42245-RA, Madm, cic, CG18301, CG7289, Set8,
Nse1, trio, GAPcenA, CG5399, Su(var)3-3, mnb, sv, asun, CG15803, CG13057, CG2187, alpha-Est2, ppk23-RC, Sema5c, trmt44, shg, TwdlC, CG7252, g, CG11093-RA, Pdss2, CkIIalpha, CG32204, CG33203, CG2201,
Cf2, Alp1, RpL7-like, CG5787, CG32695, Tie, CG32428, BORCS7, CG42455, alpha-Man-Ib, CG10165, heca, ens-RA, ERR, Rtc1, Diedel, Polr2L, MED14, Alg9, CG42269, Atg13, mbc, Snx27, aKap4, CG2656,
CG42806-RB, CG34318-RA, CG12376, Aprt, Mat1, pAbp, CG2926, CG43861, CG33691-RB, Gart, Mlc2, shn, shrb, CG43294, Nopp140, CG32755, CG43089-RA, CG14014, Bin1, CG4374, CG12024-RB, out, sol, CG8298, Tim17b1,
CG18418-RA, Pk34A, CG34005, Pgant3, Pcyt1, CG4815, IntS4, CG42558, CG8586, bero, CG15894, CG10874, CG5131, Trissin, Jon99Cii, SkpB, CG14435, Mst36Fa-RA, futsch, stan, sog, Dok, Rim2, Taf11, CG3085,
Mekk1, Prp4k, Pax, CG11367, CG32591, net, Rev1, CG8569, CG13127, CG7772, CG42258, CG43219, Cyp9c1, uri, Chrac-16, CG5597, CG10286, CG16985, Sf3a1, Drat, p190, Rpp20, BcDNA.LD23371, CG2887, CG32170,
mirr, CG40191-RB, Rcd6, CG18649-RA, La, Spx, CG7900, CG12863, CG3037, RpS3A, Gs2, Jhbp11, kraken, Gug, ema, Caf1-180, CG13055, CG17801, U4-U6-60K, CG10435, RpL10Aa, d4, superdeath, Dph4, Pgm2a,
Cda4, Der-2, CG42325, Ide, Duba, Klp31E, viaf, Pi3K59F, Ir52b, ND-MWFE, Sf3b6, Brr2, CG33969, CG3909, Past1, mRpL52, CG12531-RA, CG30340, Acp26Ab, CG10433, Vps13D, Elp6, mEFTs, rgr, CG3594,
Cnx14D, CG8220, CheB93b-RA, Khc, RnrL, Ugt301D1, Sfp78E, Psi, awd, CG2812, Polr1H, Mlc-c, CG32066, CG43346, CG8006, RpL35A, CG5953, CG5104, Cad96Cb, Sox21b, Hmu, Nmt, RhoGAP18B-RD, gem, CG11123,
FASN1, Wdr24, ste24c, CG7406, Spn55B, CG6652, Adat1, raptor, betaTub60D, psq, LSm1, CG15043, lbl, CG13713, dgt1, Fili-RC, Dronc, Nost, CG10512-RA, kri, cni, Dbp80, Atac1, CG31809, CG3587,
aust-RA, CG11138-RC, Tudor-SN, CG34453, CG4452, lncRNA:CR32553, Polr1F, tex, CG7737, RpS6, CG4440, Ten-a, Spn38F, Npc2c-RA, Pka-R2, CG32541-RA, CG8870, CG8768, CG33494, CG13627, Nadk1a, CG18549, Vti1a, Atet, CG34026,
CG15256, CG33914, CG13667-RB, CG32278, CG10927, Past1-RB, P5cr, Gr9a, Nedd4, CG5990, elk-RA, CG7384, lark, CG14810, Hgsnat, Membrin, CG15740, scat, sdt, CG45011, CG33632, CG18747, CG15390, CG12901, CG6610,
CG32110, CG7968, CG14742, RpL13, CG33978-RA, sta, Sox15, CG42237, CG45088, CG9782, twin, CG13398, CG16833-RB, CG11456, f, st, Golgin84, Sap30, CG42486, cerv, Hsp60A, tea, Zw, CycE, kermit,
plx, Rph, Rpn7, Ugt35A1, Or33c, pic, CG9799, CG14452-RA, CG3829, hfw, mino, amx, Mrtf-RC, CG14339, CG6686, CG1344, CG11475, Fbw5, CG11870-RC, ltl, deltaCOP-RB, CG13445, Hou, CG13615, lmgA,
Pex5, Ptp61F, Arf6, ranshi, shep, Ho, sick, Cpr67Fb, CG43066, CG13937, CG30460-RB, Polr3G, CG9798, PIG-K, 5-HT7, Gbs-70E, Faf2, CG15336, CG33725, CG33640, CG34033-RA, Fbxl4, mRpS2, ND-23, fry,
CG14646, Fer2-RA, bbg-RC, Acadvl, CG18666, UGP, Nepl19, Shc, ana1, RpS28b, Oatp74D, CG34054, fs(1)K10, Sil1, udd, CG31530-RA, ACSL1, CG12808, CG43127, eIF5B, CG17829-RC, Srrm234, Ccdc85, wat, CG33474,
upd3, Psa-RA, Uba2, ths, CG34367, CG33960-RB, Zip102B, CG33981, CG11723, fbp, CG13723, Nt5b, TfAP-2, yellow-e2-RA, Pvr-RF, Drs, CG43897, CG15861, Atpalpha, CG34355, Mgstl, CG4998, Ctr1A-RA, Achl, ABCB7,
Iyd, CG31097-RB, Las, Fen1, Prx2, CkIIalpha-i3, OstDelta, su(w[a]), Mnn1, CG14561, CG34219-RA, CG10098, Cpr97Ea, CG9646, CG13148, olf413, Polr2M, Samuel, CG5342, l(2)05287, Tnks, mRpS18B, CG34140, CG9898, VGAT,
GABA-B-R2, Slc45-1, CG30122, Gmppa, CG11790, lmgB, GIIIspla2, Tbc1d22, Proc, Ccdc114, CG42372-RA, CG14072, Tmem18, Alp8, Usp1, ear, CSN8, toe, CG33263-RA, CG31392, CG8668, AsnS, Aatf, Acsx2, AIMP1,
Ccdc56, CG5768, CG12325, CG30005-RA, Poc1, rempA, CG13502-RA, WUN-like, fas-RA, itpl1, Eb1, CG11811, CG42685, lbk, CG4577, CG31360, qjt, CG15754, Klp10A, CG10431, Or46a, Dip-B, Task7, CG8620, Tsp47F,
RecQ4-RA, CG42688-RA, CG11357, CG42390, UBL3, CG17344, Prim2, CG15599-RA, CG6429, vnc, sro-RA, Mdr49, CG7785, CG7246, Ptp4E-RC, Plp, Fs(2)Ket, CG6299, und, CG32700, Rpn9, CG8778, larp, CG10353-RD, CG43845,
CG8861, CG12391, Sema2b, Cpr64Ac, Tango10, Gr8a, CG8671, bw, Tpt, egl, eIF4E1, enok-RA, CG46339, garz, Acbp1, CG18480, sds22, SP, CG17806, CG17752, kek5, CG14225-RA, Mondo, CG31122, Atg14,
Adh, mdlc, AMPdeam, Abcd3, CG3862, EMC5, bam, scf, CG18659, PolG2, Mpp6, Corin, CG31441, myd, CG43775, SCAR-RA, CG34415-RC, Socs16D, Cnb, CG11200, spz6, CG3808, CG6333, Nagk, Hyls1,
l(3)L1231, Cdk9, CG10332, spdi, unc-13-RC, prg, pre-mod(mdg4)-AB, CG11381, IntS3, CG15642, NC2beta, Vps8, Zwilch, CG33228, CG4826, Actn, Gasz, p47, ND-PDSW, gi21430910, CG5885, Trmt61, sax-RA, Synj, rho-4,
CG14402, dah, CG13991-RA, CG18428, Tspo, CG15533, comt, puml, Dpm2, dan, Parp16, ND-18, CG3918, cranky, Son, scaf, CG34211, CG1958, fzy, CG3726, CG13850, CG2962, BcDNA.GH07921, CG15246, anon-WO0140519.217,
Yeti, Rnb, Ptx1, CG14431, CG15741, CG32299, Pp2B-14D, Blos4, zetaTry, CG14961, Polr2F, Atg3, CG3641, Reps, CG15740-RB, CG11839, dpr19, pck-RC, Sfp38D, CDK2AP1, CG31123, CG13751, CG13966-RA, sff, GlcAT-S,
Arp53D, CG16787, CG13996, CG34174, wls, GstD4, Jwa, RpL34b, PQBP-1-RA, CG3651, CG8051, CG3494, east, CG13086, cpx, Mal-A3, EloC, t, mRpL30, her, mh, Scgalpha, Idgf4, CG7044, CG6254,
CG8478, CLIP-190, Epg5, Septin4, Cht12, CG31538, CG6901, Ranbp16, ClC-c, CG30383, heph, CG1677, CG15335-RB, CG31516, hts, dbo, eIF3g1, CG12301, Bre1, pyr, ScsbetaA, Cat, Fkbp14, MESR4, CG13223-RA,
Ssdp, mu2, Cyp6t3, 14-3-3zeta, Adsl, Ih, E(spl)mdelta-HLH, Ssl, Pvr, Adss, fra, CG14036, bves, Aldh, Cyt-c1, Phlpp, PIP4K, ntc, CG17118, CG6974, CG34034-RA, BicC, CG14543, Scp1, Ntmt,
CG11099, CG33155, twf, RabX2-RA, RFeSP, Ggt-1, pim, CG33714-RA, Amacr, Adgf-D, CheB42c-RA, CG5162, CG5854, Nha1-RA, ctrip, CG5290, CG4854, SMC3, CG34203, CG6707, CG14499, CG43232, shot, Dp, CG12182,
GILT1, Ubr3, mRpS33, Mon1, CG13640, RpS10a, Mthfs, tal-2A, l(2)k09022, tld, Pgi, CG31206, Acp53C14c, REPTOR, CG10383, inv, Tsp26A, CycJ, CG14960, Tbca, CG11149, Rab1, Drep-2-RC, CG5823, noi,
ubl, Mst85C, Vap33, CG7556, CG18480-RA, Rel, CG6583, PVRAP, Su(var)2-10-RI, Su(Tpl), CG8128, Vps4, Cow, pre-mod(mdg4)-V, ttm50, CG17930, CG34273, Rab7, Psf3, CG8031, CG17050-RA, fidipidine, CG43058, Or33b, trn,
Calr, CCT8, Naxd, Gip, CG11145, Non1, ND-B22, CG15199, Eo, gl, CG7376, CG7557, stc, Ppox, l(2)gd1, CkIIalpha-i1, sut3, CG33668, mRpL55, AGO3, Zip88E, Uev1A, CG42467, opa1-like-RA, Dbp45A,
Pez-RA, CG9173, mei-P22, COX6AL2, Cda5, CG17249, CG15728, mld-RA, uzip, CAH4, gish, Lpt, CG42815-RA, CG5726, CG18336, pbl, RpL24-like, Toll-7, Bap170, c(3)G, Miro, tefu, PGRP-LA, CG10344, CG17570,
RpL23A, CG7110, CG42268, rad201, Coq9, l(3)72Dn, CG31522, SmD1, ORF1, Cralbp, CG11594, CG17019, IntS6, CG32782-RC, jtb, CG17198, CYLD, mxc-RA, Tmx3, Mef2, Mkp3, Tdrd3, ND-15, CG15312, Gmer,
CG12081, CG9795, l(2)34Fd, Prosalpha3, CG7168, CG31100, Ankrd49, PPP4R2r, ppk5, imd, Fbl6, Ino80, Ccp84Ag, Fgop2, CG32107, CG13369, CG10581, wuho, CG14710, Ripalpha, fs(2)ltoPP43, tweek, CG2258, CG32425, CG6843,
Nedd8, velo, CG32448, Gpo1, Mco4, CG32164-RA, Nsf2, CG11779, ths-RA, CG5822, GluRS-m, nopo, tkv-RA, CG14777, Acsx1R, ND-MNLL, mrt, TfIIEalpha, Cpr47Ef, CG43221, Gem3, AdamTS-A, Non3, CG31798, CG15208,
FOHSDR, CG13332-RA, CG31637, CG16756, CG42305, mgl, SLIRP2, CG13151-RA, Gadd45, PNUTS, Fsn, CG3603, Ilp5, EloA, CG17187, Syp, CG32147, Ir60b, CG43167, sxc, CG16798, nub, CG3894, Amph, dwg,
Marf1, CG10365, yellow-g, ACXE, CG14712, EMRE, CG34442, NimB5, Spps, lbm, Gr36b, Psf2, Unr, ci, Rh3, CG12159, Nsun2, CG31140-RC, CG13829, CG5558, link, Mkp, CG31759, abs, CG6923,
LIMK1, Mal-A7, mts, CG5004, tutl, Oatp30B-RC, CG10543, RunxB, CG42495, CG14204, Tk, Mct1, SmydA-6, Toll-9-RA, Drsl6, CG44270, CG34232, CG14331, nac, Prosalpha6, Pkn, Bap111, Arts, CG5793, CAH3,
Pka-C3, CG44385, CG10822, polybromo-RA, RNaseZ, CG31763-RA, Muted, CG11474, CG15258, CG43317, CG14819, mv, Fak, Irk3, Atg101, Bx42, chrb, blw, CG5567, Atg18b, CG34114-RC, CG8401, Nepl8, CG12951-RA, Sfp26Ad,
CG8204, CG14191, Awh, Nep7, CG14814-RA, CG11360, Art1, gogo, CG15212, CG10551, Ciao1, Fs, RpS23, Bgb, psidin, Pde8, E(spl)m3-HLH, CG14442, fs(1)Yb, tapas, Obp93a, CRIF, CG32213, Neurl4, CG7011,
pk, Shab, CG13893, park, CecC, CG42353, pre-mod(mdg4)-E, CG30122-RB, Cul1, mdu, CG42591, CG42245, Itgbn, QC, Hrd3, Tbp, Spt-I, CG10962, Wsck, CG8419, rb, Xxylt, Liprin-beta, gkt, dmpd,
CG30120, rho-6-RB, Cen, Mlp60A, alien, Smg5, mRpS18A, mei-W68, ATPsynD, CG17364, CG2574, CG10803, CG12398, Ero1L, Ugt49B1, Cby, GC1, CG14277, gzl, RpL31, Nelf-A, Adk2, hppy, CG6984, CG15711,
RhoGEF4, Gp150, CG10053, cav, CG43070, CG8584, Gclm, CG15435, Dys, CG13970, obst-H, ste24a, pnt, CG5877, CG1208, CkIIbeta, fws, Zasp52, kuk, CG15622, CG15673, CG10631, Set1, CG7914, Ntan1,
faf, Cyp6a22, CG6845, CG34148, CG10375, sbm, CG8089, px-RC, Prx3, Acbp2, hiw, Pph13, spz4, Tim9b, RpL15-RB, DNAlig1, spirit, CG30091, epsilonCOP, Mcm7, CG11669-RA, CG9458, His4:CG31611, EMC2B, CG31010,
CG1231, CG13185, CG15721, CG17572, CG13545, Trim9, Orai, CG3164, be, CG31041-RA, CG42467-RA, CG2100, CG7101, CG13342, Arv1, CG14628, CG9449, rho, CG2993, didum, Mlp84B, Cdlc2, SRPK-RC, CG12025, CG7255,
Dif, Cyp6v1, CG1648, MED20, cue, Fa2h, l(1)G0320, CG15024, CG5986, CG2533, CG6867, hoe1, goe, Prosalpha3T, Galphao, CG8323, eIF2Bgamma, gce-RA, msl-1, Pfrx-RA, TAF1C-like, CG2003, Jupiter, wcd, beat-IIb,
Acp1, CG14778, dally, CG8852, Ssdp-RB, mRRF1, itpl2, Vti1b, nod, D19B, CG32069, Srpk79D, car, CG10543-RC, RpL12, alpha-Est8, Dgp-1, CG13075, Chrac-14, pcs, Cyp310a1, aus, Asx, CG5340, CG32240,
CG14245, lmd, CG17721, GstE8, CG34141, CG14464, CG42682, CG14882-RA, CtsL4, sli, SmD2, orb, mRpL13, Ih-RH, Spn42De, SecS, PpD3, Usp32, DPCoAC, CG11776-RA, CrebB, CG6479, Npc2c, CG13390, CG32073,
MFS15, Mbs-RA, zpg, CG4704, Polr2A, GstT1, CG11413, SoxN, CG7183, CG17816, CG14903, PpD6, CG15004-RA, CG15404-RA, Glt, CG14312, Est-Q, Gr85a, CG33555-RA, CG2931, RyR, CG43124-RA, Leash, CG17982, CG10561,
B4, CG13532, Dlip3, trbd, Rab10, ClpX, RpL37-1, CG42748, Nox-RC, Aldh-III, a5, AttD, Rab14, CG42789, tgo, CG33235, Zaf1, Twdlbeta, Vps2, Rpn2, Rpt3, CG43078, CG3939, mfas-RK, CG43737,
e, Eip63F-1, CG13012, put-RA, Bet3, prd, Bet5, CG2116, nop5, CG34409-RA, MAPk-Ak2, CG13344, Fhos, CG14395, rngo, CG34313, rhi, CG15429, Gr5a, CG8617, Xrp1, Dll, Atg1, CG13877, pre-mod(mdg4)-I,
CG33067, CG5742, AstA-R1, Prat, CG9328, ND-ASHI, CG16965, CG18586, Tep2, mid, TpnC25D, tant, BcDNA.GH06032, Acsl-RA, CG14766, Nup37, Snoo, UQCR-11, esc, CG45101, Khc-73, CG7745, CG3744, CG13954, CG13085,
CG13088, CG17597, syd, C3G, CG34315, HIPP1, Mst98Cb, dbe, AOX2, salr, N, osi, CG34293, CG3847, Cul6, bin3, Sdc, Rcd1-RC, Upf2, Prp16, tup, CG18731, CG42699, Mtr4, CG9967,
beat-Vc, fmt, wry, CG32006, CG2162, CG31125, Vps60, CG12617-RA, Rrp45, CG1902, Nct, UQCR-Q, Sec13, CG11920, Sugb, Fer1HCH, Torsin, CG3548, Usp20-33, CG14762, CG5346, CG30015, Gld, Clbn, LeuRS,
Sgs3, CG45603, Arc2, CG43171, CG12538, pio, CG42758, CG1387, mRpS10, Taf4, Hs2st, CG2875, CG7656, CG42307, SERCA, shams, alphaTub67C, CG13043, CG16957, CG42379, Lap1, cnn, betaNACtes6, tipE, CG43124,
shop, Psa, CG45544, CG34003-RA, CG14106, Ir8a, exd, FeCH, CG13137, elm, CG17111, CG32801, Pp4-19C, Mad, Pop1, deltaCOP, CG14696, Cfp1, Anp32a, scramb1, Ndae1, sax, CG2224, CG31710, sev,
CG11008-RA, CG1360, Pof, Twdlalpha, Slip1, DnaJ-H, CG30339, nsr, kug, ebi, toc, Fitm, Spn28F, CG6142, CG30338, Rae1, Rsf1, CG11504-RA, CG14414, CG6178, CG18269, ida, dod, endos, CG13991,
gdl, CG9003, CG32108-RA, Ubc4, TfIIB, Sec5, CG1532, CG41099, CG8492, Pus1, CG30356, CG30109, CG8788, Cth, CG14891-RA, mus312, pigeon, Paip2, ssp3, CG31542, CG10376, 18w, CG8026, rumi, eya,
msi, CG42389-RG, ewg, smg, RasGAP1, CG44088, CG5070, Osi18, CG10184, Or98a, Scgbeta, CG14780, mge, spen, CG18476, Obp56c, CG10321, dsh, dco, Ir76a, CG32705, CG17838-RE, Mur2B, atos, CG15356,
blow, nudC, CG8112, Gr63a, CG12929-RA, grsm, CG11905-RJ, flz, CG13896, Spn27A, CG13917, Rassf, CG33514, CG5790, CG31933, CG9902, CheB38c, CG7920, CG43210, hbt, CG42259, Art7, CG14383, ppk31, mthl2,
mRpS14, CG12567-RC, CG32194, CG7202, NC2alpha, THG, Nadk1b, CG8673, Gr39a, CG5050, Lpin, Orct2, CG33092-RG, RpL10, pHCl-1, eco, GATAe, CG11788, Nrk, CG18428-RA, CG4360, CG8818, lin, Polr3D, CG31816,
CG14995-RC, Art8, CG31287-RA, SCCRO3, CG8501, orb2, CalpC, l(1)10Bb, fzr, bib, Rrp5, Ttd14, Rabex-5, thoc5, Cyp6w1, phyl, ldd, Snr1, Or42b, prominin-like, CG5254, PIG-Q, Rab2, Adck5, Caf1-55,
CG8032, CG17776, Vps11, CG42450, CG1513, CG17375, HmgD, erm, mRpL50, Orc5, CG33626, CG7536, Nmdar2, Fas1, CG32573-RA, CG8425, CG14434, X11L, CG17838-RF, pelo, CG17110, CG3448, Ldaf1, Sting, DCTN5-p25,
ssp7, NijA, Clc, CG12929, Mal-A1, GstO1, Deaf1, CG31677, Cyp6a23, CG2065, Ncc69, Xe7, RhoGEF3, IFT20, CG1632, Sans, CG11030, CG34325, Ance-2, CG11458-RA, pre-mod(mdg4)-W, Sec23, Pal1, CG17580, CG9747,
Spase22-23, Nepl20, CG2898, CG8834, side-VII, CG30026, NSD, mud, CG5292, nmd, Dolk, SkpD, GYC, CG13014, Obp73a, DnaJ-60, Lkb1, Eip78C, CG13344-RA, Top3beta, Gfat2, CG14200-RA, Gef26-RC, CG5681, CG34348,
Pcmt, CG34417, TTLL4B, CG13762-RB, CG7367, Osi15-RA, CG1801, Archease, tei, CG42675, Gga, Pfk, CG14387-RA, CG9356, CG8191, tomboy40, Toll-9, CG3819, CG9759, e(y)2b, Qsox1, OtopLa, CG13577, SpdS, CG6204,
katanin-60-RA, Jon65Aii, trh, CG1440, anne, Drak, CG7031, Isha, SMC2, phr, Pi3K92E, l(3)82Fd-RQ, CG12608, CG31787-RA, POLDIP2, Nos, Gbeta76C, CG1750, Su(z)2, CG16896, Cpsf100, numb, so, CAP, CG17338,
Iru, CG43068-RA, CG12531, Dd, scb, tplus3b, CG7871, yip2, AdoR, CG14074, tud, Gs1, Gp210, CG33177, CG40451-RA, CG1824, CG8229, Gtp-bp, CG3823, Hem, CG13010, tplus3a, mon2, Tektin-C, Drp1,
CG4293, CG8004, CG8054, Frl, Glg1, ssp2, CG14269, CG31697, Glyctk, Argk2, CROT, CG11560, Atx2, DIP-zeta, CG12851, CG10898, Spt, beat-IIb-RA, CG13215, CG10809, CG18135-RC, CG34258-RA, Crtc, CG9480, Eip93F,
eIF2Balpha, CG34126, CG30395, CG13016, Blm, Fkbp39, Gem2, CG42531, CycY, Vps36, Trs31, CG31064, Rad23, Sos, Pgant6, lva, bsd, vir-1, Adar, sra, CG7692, CG31284-RA, PlexB, CG12343, Obsc,
ETHR-RA, SRPK-RA, CG10307, BBIP1, Obp22a, Ubr1, CG3364, Cht5, CG16972, Msp300, Su(P), CG17271, CG4866, CG15803-RA, tim, CG17193, AhcyL2, Hcs, Etfb, Tdg, CG15631, Rsph9, Mp20, CG17196, Pp1alpha-96A,
Herp, Got2-RA, btz, l(2)05714-RB, Rab23, CG5674, Ir60e, brun, RluA-2, CG32365, Klp68D, Hinfp, Bap55, CG14926, CG32679-RA, Rcd-1r, Cpr47Ee, Mfap1, MBD-R2, Vav, peb, RpS18, CG8927, Sin-RC, TrpA1,
CG14907-RB, Nmdmc, DCTN4-p62, Mlf, Pld3, CG12128-RA, Kr, CG10600, ssp6, CG32601-RA, CG13375, pkaap, Sgt, lig, CG3106, Smyd3, Ercc1, Ir11a, hrg, CG5376, MEP-1, mio, Incenp, Jhe2, ACAT,
CheB38b-RA, CG17145, CG8093, ND-B12, ND-13B, Rab11, pins, ms(3)76Ba, CG30377-RA, vas, Spn77Bb, Npc2e, CG3735, CG2150, CG42779, ND-B17, CG3348, Gbs-76A, polo, RpL10Ab, HGTX, Wdr92, CycA, CG5846, CG15308,
hay, RpL14, CG3906, sda, trbl, CG12237, mor, CG32547, Rab32, CG12171, SA2, kmg, CG34210, Sfxn1-3, CG1812, Hey, CG12464, Ppcdc, PIG-H, stmA, CG33679-RA, CG10348, CG46312, CG7966, CG33346,
Pgant4, E2f1, caps, CG13949, Mcm3, Pura, CG43255, CG11537-RA, Vha36-3, tara, CG31410-RB, Br140, CG15431, TAF1B, CG13560-RA, CG32986, CG31735, Prestin-RA, Jon65Aii-RA, kst, CG5676, Mps1, CG16799-RA, Alg3, Pyroxd1,
CG12134, CG43326, CG1809, CG44194, Mrgn1, CG6937, Ac13E, sdt-RB, row, CG13315, Or49a, Pi4KIIalpha, nAcRbeta-21C-RB, milt, IKKbeta, CG9416, CG10175, Sr-CII, dgt5, l(3)76BDm, THADA, Vps25, CG31142, CG15011, CG9921
